# growth factor binding

Organism: Caenorhabditis elegans
Source: Gene Ontology annotations
Aspect: molecular function
Evidence codes: IPI physical interaction

Binding to a growth factor, proteins or polypeptides that stimulate a cell or organism to grow or proliferate.

Genes annotated directly (1):
- lon-2 (LONg): enables, IPI with UniProtKB:P12643 PMID:17240342

Identifier: GO:0019838
Parent terms: is a protein binding
